Organism: Homo sapiens
Source: Enrichr library BioPlex 2017
Set type: proteins that physically interact with the named protein or belong to its complex
Resource: http://bioplex.hms.harvard.edu/

Genes (11):
- E2F4 (E2F transcription factor 4)
- E2F1 (E2F transcription factor 1)
- L3MBTL2 (L3MBTL histone methyl-lysine binding protein 2)
- RB1 (RB transcriptional corepressor 1)
- PCGF6 (polycomb group ring finger 6)
- E2F5 (E2F transcription factor 5)
- COMMD8 (COMM domain containing 8)
- E2F3 (E2F transcription factor 3)
- E2F2 (E2F transcription factor 2)
- RYBP (RING1 and YY1 binding protein)
- E2F6 (E2F transcription factor 6)

Set: TFDP2
